Organism: Homo sapiens
Source: miEAA, miRPathDB GO Biological process mature

microRNAs (1):
- hsa-miR-125b-5p

microRNA set: endoplasmic reticulum mannose trimming
